Organism: Homo sapiens
Source: miEAA, NPInter precursor

microRNAs (2):
- hsa-mir-196a-2
- hsa-mir-98

microRNA set: RP11-156G14.5
